fat1
Homo sapiens, Harmonizome dataset GeneRIF Biological Term Annotations

FAT atypical cadherin 1. This gene is an ortholog of the Drosophila fat gene, which encodes a tumor suppressor essential for controlling cell proliferation during Drosophila development. The gene product is a member of the cadherin superfamily, a group of integral membrane proteins characterized by the presence of cadherin-type repeats. In addition to containing 34 tandem cadherin-type repeats, the gene product has five epidermal growth factor (EGF)-like repeats and one laminin A-G domain. This gene is expressed at high levels in a number of fetal epithelia. Its product probably functions as an adhesion molecule and/or signaling receptor, and is likely to be important in developmental processes and cell communication. Transcript variants derived from alternative splicing and/or alternative promoter usage exist, but they have not been fully described. [provided by RefSeq, Jul 2008] (NCBI Entrez Gene Database, 2195)

Set type: biological term
Association: gene-biological term associations from literature-supported statements describing functions of genes
Measurement: association by literature curation

Genes (6):
PDCD4 FAT1 CASP8 GSK3B HOMER3 FJX1
